CAAAUGC
Sus scrofa, miEAA, miRBase Seed family mature

microRNAs (2):
- ssc-miR-105-1
- ssc-miR-105-2
